# CGE_277, allen brain

Organism: Homo sapiens
Source: Human Reference Atlas ASCT+B tables
Organ: allen brain
References: Siletti, Kimberly et al. 2022. "Transcriptomic diversity of cell types across the adult human brain." bioRxiv. https://doi.org/10.1101/2022.10.12.511898; https://doi.org/10.1101/2022.10.12.511898

Gene markers (2):
- DDR2 (discoidin domain receptor tyrosine kinase 2)
- SCGN (secretagogin, EF-hand calcium binding protein)

Located in: gray matter of forebrain
